Organism: Homo sapiens
Source: Enrichr library Rare Diseases AutoRIF ARCHS4 Predictions
Set type: genes associated with a disease
Resource: https://amp.pharm.mssm.edu/geneshot/

Genes (200):
GAK, TRAPPC10, PRRC2A, TAOK2, XAB2, FLII, SZRD1, ELL, AP1B1, HTT, LASP1, EML3, EIF4G1, HIRA, SRCAP, PACSIN2, GNB2, EMILIN2, ADORA2A, NACC1, NINJ1, ELF4, SCAF1, PTPN1, SEPTIN9,
PPP1R9B, DENND5A, DHX38, EHBP1L1, ARHGAP31, RAB35, TICAM1, AKT1, KHNYN, HNRNPUL1, ENG, NFKB1, LAMP1, UBTF, ABCC1, ACTR2, SBF1, ZDHHC5, HELZ2, MMP14, PTBP1, USF2, MYO9B, TMEM127, PIM3,
CCDC71, PPARD, FBRS, DOT1L, ZNF865, PFKFB3, B4GALT5, MGAT1, TFE3, CTSZ, NCOR2, NFKB2, TRAF1, FCGRT, OGFR, REXO1, MAPKAPK2, SDF4, STRN4, FOSL2, RELB, SART1, SBNO2, TCIRG1, CCR5,
HNRNPL, PICALM, UPF1, POM121, FLNA, DNM2, GRINA, APH1A, KHSRP, SIGLEC1, ANAPC2, TNFAIP2, MAN2B1, LRP10, BLTP2, TRIM25, CHPF2, LILRB2, KDM5C, ARHGEF2, PRKCSH, GPR84, MINK1, SEC61A1, PLEKHM2,
PLAUR, SUPT6H, TPM4, U2AF2, NUCB1, TTYH3, PPP1R18, TBC1D2B, MOGS, TNIP1, INPPL1, UBE2Z, ABCD1, SRRM2, PPP1R12C, ATXN7L3, PIK3R5, GRN, AMPD3, PPP6R1, KLF13, METRNL, PBX2, ISY1-RAB43, CSNK1G2,
GNAI2, KDM2A, DCAF15, BCL3, CAPZB, KLF16, SEC16A, TRIP10, WDR81, ZYX, STK40, SPHK1, ZC3H7B, INTS1, RAB5C, ACIN1, ADAR, CTDSP2, PLEKHO2, CNOT3, ANKRD52, TOM1, MAFG, CHMP4B, PCNX3,
ZNF710, TRRAP, GATAD2A, NOP9, MMP19, SRC, TLN1, SF1, ARAP1, CLCN7, CMTR1, POLR2A, TGFB1, RNF19B, CARM1, SLC4A2, GAA, SMG5, IER3, RAPGEF1, VASP, TATDN2, SIRPA, PNPLA6, MYH9,
TNFRSF1B, CCAR2, UNC93B1, GANAB, CEBPB, ATXN2L, ICAM1, USP12, ERF, PLXND1, GRAMD1A, TMEM259, FURIN, MSN, CPSF7, PSAP, ARHGEF11, EHD1, WDR1, IGF2R, AP5Z1, CLASRP, ZC3H12A, SLC15A3, PHRF1

Gene set: Malignant mesenchymal tumor
